increased gonadal fat pad weight
Mus musculus, Mouse Genome Informatics, Mammalian Phenotype annotations of single-gene genotypes

greater than average weight of the encapsulated adipose tissue associated with the ovaries or testes

Identifier: MP:0009285
Synonyms: increased gonadal fat depot weight; increased perigonadal fat pad weight
Parent terms: is a abnormal gonadal fat pad morphology

Genes whose perturbation gives this phenotype (30):
- Mfap2 (microfibrillar-associated protein 2): Mfap2<tm1a(KOMP)Wtsi>/Mfap2<tm1a(KOMP)Wtsi> PMID:27445989
- Insig1 (insulin induced gene 1): Insig1<tm1.1Aztc>/Insig1<tm1.1Aztc> PMID:23919961
- Csf2 (colony stimulating factor 2 (granulocyte-macrophage)): Csf2<tm1Mlg>/Csf2<tm1Mlg> PMID:16276414
- a (nonagouti): A<y>/A PMID:18172198
- Lep (leptin): Lep<ob>/Lep<ob> PMID:25144618
- Atxn2 (ataxin 2): Atxn2<tm1.1Aub>/Atxn2<tm1.1Aub> PMID:18250099
- Ppara (peroxisome proliferator activated receptor alpha): Ppara<tm1Gonz>/Ppara<tm1Gonz> PMID:11495927
- Aida (axin interactor, dorsalization associated): Aida<tm1.1Scli>/Aida<tm1.1Scli> PMID:29617643
- Il1r1 (interleukin 1 receptor, type I): Il1r1<tm1Imx>/Il1r1<tm1Imx> PMID:16644674
- Cspg4 (chondroitin sulfate proteoglycan 4): Cspg4<tm1Wbst>/Cspg4<tm1Wbst> PMID:22295099
- Fgf21 (fibroblast growth factor 21): Fgf21<tm1Emf>/Fgf21<tm1Emf> PMID:19819944
- Mmp19 (matrix metallopeptidase 19): Mmp19<tm1Amp>/Mmp19<tm1Amp> PMID:15169894
- Oma1 (OMA1 zinc metallopeptidase): Oma1<tm1Otin>/Oma1<tm1Otin> PMID:22433842
- Ehd2 (EH-domain containing 2): Ehd2<tm1.1Cbm>/Ehd2<tm1.1Cbm>
- Pon3 (paraoxonase 3): Pon3<tm1Dmsh>/Pon3<tm1Dmsh> PMID:25477283
- Pomc (pro-opiomelanocortin-alpha): Pomc<tm1Low>/Pomc<tm1Low> PMID:12697680
- Leprot (leptin receptor overlapping transcript): Leprot<tm1.2Damj>/Leprot<tm1.2Damj> PMID:38716728
- Gpr12 (G-protein coupled receptor 12): Gpr12<tm1Dgen>/Gpr12<tm1Dgen> PMID:16887097
- Lepr (leptin receptor): Lepr<db-Nokl>/Lepr<db-Nokl> PMID:34390703; Lepr<db>/Lepr<db> PMID:34390703; Lepr<db>/Lepr<db-Nokl> PMID:34390703
- Cyp19a1 (cytochrome P450, family 19, subfamily a, polypeptide 1): Cyp19a1<tm1Esi>/Cyp19a1<tm1Esi> PMID:9618522; Cyp19a1<tm1Toda>/Cyp19a1<tm1Toda> PMID:12553872; Cyp19a1<tm1Esi>/Cyp19a1<tm1Esi> PMID:11070087
- Esr1 (estrogen receptor 1 (alpha)): Esr1<tm1Ksk>/Esr1<tm1Ksk> PMID:11095962; Esr1<tm1Geog>/Esr1<tm1Geog> PMID:18339713
- Pyy (peptide YY): Pyy<tm1(cre)Hhzg>/Pyy<tm1(cre)Hhzg> PMID:16680491
- Aqp7 (aquaporin 7): Aqp7<tm1Ask>/Aqp7<tm1Ask> PMID:15746100
- Wdr13 (WD repeat domain 13): Wdr13<tm1Kuma>/Wdr13<tm1Kuma> PMID:22715406
- Slc30a5 (solute carrier family 30 (zinc transporter), member 5): Slc30a5<tm1Ynak>/Slc30a5<tm1Ynak> PMID:12095919
- Npy1r (neuropeptide Y receptor Y1): Npy1r<tm1Mnak>/Npy1r<tm1Mnak> PMID:9861026
- Akr1b7 (aldo-keto reductase family 1, member B7): Akr1b7<tm1.1Anm>/Akr1b7<tm1.1Anm> PMID:22851578
- Tmem18 (transmembrane protein 18): Tmem18<tm1a(EUCOMM)Wtsi>/Tmem18<tm1a(EUCOMM)Wtsi> PMID:28811369
- Pnpla2 (patatin-like phospholipase domain containing 2): Pnpla2<tm1Rze>/Pnpla2<tm1Rze> PMID:16675698
- Selenom (selenoprotein M): Selenom<tm1(KOMP)Vlcg>/Selenom<tm1(KOMP)Vlcg> PMID:23880772
